Gene set: FAS
Organism: Homo sapiens
Source: Harmonizome dataset Pathway Commons Protein-Protein Interactions
Set type: interacting protein
Association: protein-protein associations from low-throughput or high-throughput protein-protein interaction data
Measurement: association by data aggregation
Fas cell surface death receptor. The protein encoded by this gene is a member of the TNF-receptor superfamily. This receptor contains a death domain. It has been shown to play a central role in the physiological regulation of programmed cell death, and has been implicated in the pathogenesis of various malignancies and diseases of the immune system. The interaction of this receptor with its ligand allows the formation of a death-inducing signaling complex that includes Fas-associated death domain protein (FADD), caspase 8, and caspase 10. The autoproteolytic processing of the caspases in the complex triggers a downstream caspase cascade, and leads to apoptosis. This receptor has been also shown to activate NF-kappaB, MAPK3/ERK1, and MAPK8/JNK, and is found to be involved in transducing the proliferating signals in normal diploid fibroblast and T cells. Several alternatively spliced transcript variants have been described, some of which are candidates for nonsense-mediated mRNA decay (NMD). The isoforms lacking the transmembrane domain may negatively regulate the apoptosis mediated by the full length isoform. [provided by RefSeq, Mar 2011] (NCBI Entrez Gene Database, 355)
Link: http://www.ncbi.nlm.nih.gov/gene/355

Genes (95):
- ANK3 (ankyrin 3)
- APAF1 (apoptotic peptidase activating factor 1)
- APOA5 (apolipoprotein A5)
- ARHGDIA (Rho GDP dissociation inhibitor alpha)
- ATP6V0B (ATPase H+ transporting V0 subunit b)
- BABAM2 (BRISC and BRCA1 A complex member 2)
- BAG6 (BAG cochaperone 6)
- BID (BH3 interacting domain death agonist)
- BIRC2 (baculoviral IAP repeat containing 2)
- BIRC3 (baculoviral IAP repeat containing 3)
- BMX (BMX non-receptor tyrosine kinase)
- BTK (Bruton tyrosine kinase)
- CALM1 (calmodulin 1)
- CASP10 (caspase 10)
- CASP8 (caspase 8)
- CASP8AP2 (caspase 8 associated protein 2)
- CAV1 (caveolin 1)
- CCND3 (cyclin D3)
- CD47 (CD47 molecule)
- CFLAR (CASP8 and FADD like apoptosis regulator)
- CHUK (component of inhibitor of nuclear factor kappa B kinase complex)
- CLTC (clathrin heavy chain)
- CRMP1 (collapsin response mediator protein 1)
- CTNNB1 (catenin beta 1)
- DAXX (death domain associated protein)
- EEF1A1 (eukaryotic translation elongation factor 1 alpha 1)
- EGFR (epidermal growth factor receptor)
- ERG28 (ergosterol biosynthesis 28 homolog)
- EZR (ezrin)
- FADD (Fas associated via death domain)
- FAF1 (Fas associated factor 1)
- FAF2 (Fas associated factor family member 2)
- FAIM2 (Fas apoptotic inhibitory molecule 2)
- FASLG (Fas ligand)
- FBF1 (Fas binding factor 1)
- FEM1B (fem-1 homolog B)
- FYN (FYN proto-oncogene, Src family tyrosine kinase)
- GADD45A (growth arrest and DNA damage inducible alpha)
- HIPK3 (homeodomain interacting protein kinase 3)
- HNF1A (HNF1 homeobox A)
- HNF4A (hepatocyte nuclear factor 4 alpha)
- HNRNPC (heterogeneous nuclear ribonucleoprotein C)
- IKBKB (inhibitor of nuclear factor kappa B kinase subunit beta)
- IKBKG (inhibitor of nuclear factor kappa B kinase regulatory subunit gamma)
- INPP5D (inositol polyphosphate-5-phosphatase D)
- KRIT1 (KRIT1 ankyrin repeat containing)
- LCK (LCK proto-oncogene, Src family tyrosine kinase)
- LRIF1 (ligand dependent nuclear receptor interacting factor 1)
- MAP1LC3B (microtubule associated protein 1 light chain 3 beta)
- MAP2K6 (mitogen-activated protein kinase kinase 6)
- MAP2K7 (mitogen-activated protein kinase kinase 7)
- MAP3K5 (mitogen-activated protein kinase kinase kinase 5)
- MAPK8 (mitogen-activated protein kinase 8)
- MBD4 (methyl-CpG binding domain 4, DNA glycosylase)
- MET (MET proto-oncogene, receptor tyrosine kinase)
- MSN (moesin)
- NOL3 (nucleolar protein 3)
- ONECUT1 (one cut homeobox 1)
- PDCD6 (programmed cell death 6)
- PIK3CA (phosphatidylinositol-4,5-bisphosphate 3-kinase catalytic subunit alpha)
- PIK3CB (phosphatidylinositol-4,5-bisphosphate 3-kinase catalytic subunit beta)
- PIK3R1 (phosphoinositide-3-kinase regulatory subunit 1)
- PLCG1 (phospholipase C gamma 1)
- PML (PML nuclear body scaffold)
- PRAM1 (PML-RARA regulated adaptor molecule 1)
- PRKCA (protein kinase C alpha)
- PTBP1 (polypyrimidine tract binding protein 1)
- PTPN13 (protein tyrosine phosphatase non-receptor type 13)
- PTPN6 (protein tyrosine phosphatase non-receptor type 6)
- RAP1A (RAP1A, member of RAS oncogene family)
- RARA (retinoic acid receptor alpha)
- RDX (radixin)
- RHOA (ras homolog family member A)
- RIF1 (replication timing regulatory factor 1)
- RIPK1 (receptor interacting serine/threonine kinase 1)
- SMPD1 (sphingomyelin phosphodiesterase 1)
- SQSTM1 (sequestosome 1)
- SRC (SRC proto-oncogene, non-receptor tyrosine kinase)
- SUMO1 (small ubiquitin like modifier 1)
- TCAP (titin-cap)
- TIA1 (TIA1 cytotoxic granule associated RNA binding protein)
- TMX1 (thioredoxin related transmembrane protein 1)
- TNF (tumor necrosis factor)
- TNFRSF10B (TNF receptor superfamily member 10b)
- TNFRSF1A (TNF receptor superfamily member 1A)
- TNFSF13 (TNF superfamily member 13)
- TP63 (tumor protein p63)
- TRADD (TNFRSF1A associated via death domain)
- TRAF3 (TNF receptor associated factor 3)
- U2AF2 (U2 small nuclear RNA auxiliary factor 2)
- UBA7 (ubiquitin like modifier activating enzyme 7)
- UBC (ubiquitin C)
- UBE2I (ubiquitin conjugating enzyme E2 I)
- UBQLN1 (ubiquilin 1)
- YES1 (YES proto-oncogene 1, Src family tyrosine kinase)
